Organism: Drosophila melanogaster
Source: Alliance of Genome Resources curated wild-type expression

Genes expressed here (1):
- tll (tailless): (embryonic stage 10, in situ reporter) PMID:12835380; (embryonic stage 11, in situ reporter) PMID:12835380

Structure: Ppd9 neuroblast
Neuroblast 9 of the dorsal posterior protocerebrum.
Identifier: FBbt:00005935
Parent terms: is a dorsal posterior protocerebral neuroblast
